Organism: Gallus gallus
Source: Gene Ontology annotations
Aspect: biological process
Evidence codes: IBA biological aspect of ancestor; IEA electronic annotation

Genes annotated directly (2):
- COMMD1 (copper metabolism domain containing 1): involved in, IBA; IEA
- GLMN (glomulin, FKBP associated protein): involved in, IBA

Genes annotated directly: involved in, IEA (6):
DDA1, GNA12, RAD23A, RAD23B, UBQLN4, XPO1

Further genes annotated to more specific terms (57):
- USP5 (ubiquitin specific peptidase 5)
- PRICKLE1 (prickle planar cell polarity protein 1)
- PSEN1 (presenilin 1)
- WAC (WW domain containing adaptor with coiled-coil)
- GIPC1 (GIPC PDZ domain containing family member 1)
- CLU (clusterin)
- PABIR2 (family with sequence similarity 122A)
- MDM2 (MDM2 proto-oncogene)
- SIRT2 (sirtuin 2)
- KAT2A (lysine acetyltransferase 2A)
- STUB1 (STIP1 homology and U-box containing protein 1)
- KLHL40 (kelch like family member 40)
- PLK3 (polo like kinase 3)
- CSNK1D (casein kinase 1 delta)
- TLK2 (tousled-like kinase 2)
- SOCS4 (suppressor of cytokine signaling 4)
- CBFA2T3 (CBFA2/RUNX1 translocation partner 3)
- OGT (O-linked N-acetylglucosamine (GlcNAc) transferase)
- BAG5 (BAG cochaperone 5)
- DDRGK1 (DDRGK domain containing 1)
- DVL1 (dishevelled segment polarity protein 1)
- SOCS5 (suppressor of cytokine signaling 5)
- TRIB1 (tribbles pseudokinase 1)
- CSNK1E (casein kinase 1 epsilon)
- CSNK2A2 (casein kinase 2 alpha 2)
- CCDC6 (coiled-coil domain containing 6)
- GLTSCR2 (glioma tumor suppressor candidate region gene 2)
- FZR1 (fizzy/cell division cycle 20 related 1)
- MAP1A (microtubule associated protein 1A)
- RBX1 (ring-box 1)
- PLK1 (polo like kinase 1)
- DET1 (de-etiolated homolog 1 (Arabidopsis))
- LRRK2 (leucine rich repeat kinase 2)
- USP38 (ubiquitin specific peptidase 38)
- PARK2 (parkin RBR E3 ubiquitin protein ligase)
- TTC36 (tetratricopeptide repeat domain 36)
- N4BP1 (NEDD4 binding protein 1)
- DAB2 (DAB adaptor protein 2)
- RFWD2 (ring finger and WD repeat domain 2)
- SH3RF2 (SH3 domain containing ring finger 2)
- PAQR3 (progestin and adipoQ receptor family member 3)
- RACK1 (receptor for activated C kinase 1)
- CDC20B (cell division cycle 20B)
- NUB1 (negative regulator of ubiquitin like proteins 1)
- TAF9 (TATA-box binding protein associated factor 9)
- SIRT1 (sirtuin 1)
- AXIN1 (axin 1)
- STYX (serine/threonine/tyrosine interacting protein)
- HSP90AB1 (heat shock protein 90 alpha family class B member 1)
- MTOR (mechanistic target of rapamycin)
- ZER1 (zyg-11 related cell cycle regulator)
- PABIR1 (PABIR family member 3)
- PHF20L1 (PHD finger protein 20 like 1)
- RCHY1 (ring finger and CHY zinc finger domain containing 1)
- PSMD10 (proteasome 26S subunit, non-ATPase 10)
- AXIN2 (axin 2)
- FBXW8 (F-box and WD repeat domain containing 8)

GO term: regulation of proteasomal ubiquitin-dependent protein catabolic process
Any process that modulates the frequency, rate or extent of the breakdown of a protein or peptide by hydrolysis of its peptide bonds, initiated by the covalent attachment of ubiquitin, and mediated by the proteasome.
Identifier: GO:0032434
Parent terms: is a regulation of proteasomal protein catabolic process; is a regulation of ubiquitin-dependent protein catabolic process
Regulates: regulates proteasome-mediated ubiquitin-dependent protein catabolic process
Child terms with annotated genes: negative regulation of proteasomal ubiquitin-dependent protein catabolic process (19); positive regulation of proteasomal ubiquitin-dependent protein catabolic process (43); regulation of SCF-dependent proteasomal ubiquitin-dependent protein catabolic process (5); regulation of anaphase-promoting complex-dependent catabolic process (2)
